GO term: DNA clamp loader activity
Species: Rattus norvegicus
Database: Gene Ontology annotations
Description: Facilitating the opening of the ring structure of the PCNA complex, or any of the related sliding clamp complexes, and their closing around the DNA duplex, driven by ATP hydrolysis.
Identifier: GO:0003689
Synonyms: DNA clamp loading ATPase activity
Parent terms: is a ATP-dependent activity, acting on DNA
Aspect: molecular function
Evidence codes: IBA biological aspect of ancestor; IEA electronic annotation; ISO sequence orthology; ISS sequence or structural similarity

Genes annotated directly (9):
- Chtf18 (chromosome transmission fidelity factor 18): contributes to, IBA; IEA; ISO
- Chtf8 (chromosome transmission fidelity factor 8): contributes to, ISS; ISO
- Dscc1 (DNA replication and sister chromatid cohesion 1): contributes to, ISO
- Rad17 (RAD17 checkpoint clamp loader component): enables, IEA
- Rfc1 (replication factor C subunit 1): enables, IEA
- Rfc2 (replication factor C subunit 2): contributes to, ISS; IBA; IEA; ISO
- Rfc3 (replication factor C subunit 3): contributes to, IBA; ISO
- Rfc4 (replication factor C subunit 4): contributes to, IBA; IEA; ISO
- Rfc5 (replication factor C subunit 5): contributes to, IBA; IEA; ISO
